microRNA set: mir-3910
Organism: Homo sapiens
Source: miEAA, miRBase Family precursor

microRNAs (2):
- hsa-mir-3910-2
- hsa-mir-3910-1
